Organism: Bos taurus
Source: Gene Ontology annotations
Aspect: molecular function
Evidence codes: IBA biological aspect of ancestor

Genes annotated directly (1):
- TLR2 (toll like receptor 2): enables, IBA

GO term: triacyl lipopeptide binding
Binding to a lipopeptide containing a nonprotein moiety consisting of three acyl groups.
Identifier: GO:0042497
Synonyms: triacylated lipopeptide binding
Parent terms: is a lipopeptide binding
